# histone H3K4 methyltransferase activity

Organism: Aspergillus nidulans FGSC A4
Source: Gene Ontology annotations
Aspect: molecular function
Evidence codes: IBA biological aspect of ancestor; IEA electronic annotation; IMP mutant phenotype

Catalysis of the reaction: S-adenosyl-L-methionine + histone H3 L-lysine (position 4) = S-adenosyl-L-homocysteine + histone H3 N6-methyl-L-lysine (position 4). This reaction is the addition of up to three methyl groups to the lysine residue at position 4 of the histone H3 protein.

Genes annotated directly (3):
- ANIA_00808 (Set1-mediated histone H3-K4 methylation subunit Swd1): contributes to, IEA
- set1 (histone methyltransferase SET1): enables, IBA; IEA
- ANIA_09399 (protein cclA): contributes to, IMP PMID:19448638

Identifier: GO:0042800
Synonyms: histone H3 lysine 4-specific methyltransferase activity; histone H3K4 methylase activity; histone lysine N-methyltransferase activity (H3-K4 specific); histone methylase activity (H3-K4 specific); histone methyltransferase activity (H3-K4 specific); histone-H3K4 methyltransferase activity
Parent terms: is a protein-lysine N-methyltransferase activity; is a histone H3 methyltransferase activity
Child terms with annotated genes: histone H3K4 trimethyltransferase activity (1)
